Gene set: PMC7794382-41467 2020 20379 MOESM7 ESM.xlsx-UP RNAoverlapRIP-Gene Name
Species: Homo sapiens
Database: Enrichr library Rummagene signatures
Study: PMC7794382
Set type: gene sets mined from supplementary tables of open-access papers
Resource: https://rummagene.com/

Labelled up (232):
B3GNT9 ENC1 PRICKLE1 SOWAHC PRMT6 ANTXR2 MEX3C ZBTB12 HIVEP2 FARS2 TRIL FBXL12 DUSP3 KBTBD8 BTBD3 INSM1 PCDHB14 MECP2 GASK1A RTL8B PCDH18 PIK3R1 MBNL2 KCTD12 DUSP5
CLMP R3HDM2 POLR3D STX6 DSEL TCAF1 BTBD7 INSR MESD HSPA12A CNNM4 RNF103 PLEKHM3 SOX4 SDC1 CCNJL NDP ICMT FAM117B PEX10 TRIM62 CEP170B NR1H3 AUNIP UBOX5
RAPH1 FEN1 TNFRSF11B PRNP ARL4A VPS37B AEBP1 NR2F1 TGFB1 RELA SEMA6D ZHX2 KLF13 RTL8A LYN NAB2 CXXC4 SOX8 CHURC1-FNTB NUDT11 TGIF2 RTL8C ZSWIM4 JUND PXYLP1
DEDD2 CHSY1 PCDHA1 MAML1 UBALD1 MAF1 RBPJ DACT1 PCDH19 KLHL42 BTG1 HSDL1 PRDM11 VPS18 ENDOD1 GPR176 PELI2 LRRC8D KLF4 IGSF3 SACK1D TRAF5 DGCR2 EGR1 TMEM117
NDOR1 ZBTB47 FIBIN EEPD1 FUCA1 ZNF608 RNF26 CD320 EGR2 TNC RNPEPL1 GLCE SRCAP KLHL11 SATB1 NEUROD1 SIRPA PRIMA1 NR4A2 BEGAIN SIRT3 ITPK1 CDCA4 KIAA1755 RABIF
TMEM150C GRIK3 PPP1R9A DHRS3 CDC42EP4 DIPK1A PITX2 FEM1C HECA OPN3 PLXNA2 LYPD1 CBX2 COMMD3-BMI1 NR1D2 B3GAT2 TP73 EXOSC6 NETO2 TIPE1 SLC2A10 FAM222A RWDD2A SLC38A12 SYNGR2
CELSR2 ADGRL3 FNTB FZD2 RESF1 PODXL2 BMI1 BTD TNRC6C MEX3D NR4A1 MRGBP NHSL3 POLR3H EPHA7 PPARA ATRIP GUCD1 CD83 CHDH ADARB1 GRWD1 LRFN1 LRRC75A ZNF618
CELSR3 RBSN BCORL1 RAB11FIP5 SIX5 CCDC149 PTCHD1 P3H4 B3GNT5 CITED2 ARHGEF4 USP54 SIMC1 TRMT9B CRTC3 BOK KCNH2 PTPN21 AR ITGA5 LRP3 SIK3 ZNF384 ASPNAT CCDC14
EPOP THBS1 SLITRK2 SUFU PAQR7 ISG20L2 MLXIP IL17RB MANSC1 TMEM158 CDH11 NXT1 LRRC8B CORO2B E2F2 PLD6 GAS1 EMILIN3 FBXL4 ARL6IP5 BCL9 KDELR3 PDGFC ASB13 GAL3ST4
CHST14 ATOH8 APCDD1 P2RX5 NUDT10 ID3 ID2
